Macrophage, Brain, Glioma
Mus musculus, CellMarker 2.0

Cell Ontology: CL:0000235
Papers: Single-cell RNA sequencing reveals functional heterogeneity of glioma-associated brain macrophages. Nature communications 2021 (PMID 33608526)
Tissue: Brain
Condition: Glioma

Marker genes (3):
- S100a6 (S100 calcium binding protein A6 (calcyclin)): experiment (PMID 33608526)
- Ifitm2 (interferon induced transmembrane protein 2): experiment (PMID 33608526)
- S100a11 (S100 calcium binding protein A11): experiment (PMID 33608526)
